Therapeutic Target Database, successful target

Drugs by highest clinical status
Approved: Teriflunomide (modulator)
Phase 2: Vidofludimus (modulator); BREQUINAR (modulator)
Phase 1: BAY2402234 (inhibitor); LAS-186323 (inhibitor)
Discontinued in Phase 2: HR325 (modulator); FK778 (modulator)

Function: Catalyzes the conversion of dihydroorotate to orotate with quinone as electron acceptor.
EC number: EC 1.3.5.2
Class: CH-CH donor oxidoreductase
Synonyms: Dihydroorotate oxidase; Dihydroorotate dehydrogenase (quinone), mitochondrial; DHOdehase; DHODH
Gene: DHODH
Target: Dihydroorotate dehydrogenase (DHODH)
